Organism: Homo sapiens
Source: Harmonizome dataset GeneSigDB Published Gene Signatures
Set type: PubMedID
Association: gene-PubMedID associations by PubMedID of publication reporting gene signature
Measurement: association by data aggregation

Genes (37):
- CTTN (cortactin)
- MAP2K3 (mitogen-activated protein kinase kinase 3)
- BUB1 (BUB1 mitotic checkpoint serine/threonine kinase)
- SH2D2A (SH2 domain containing 2A)
- GPN2 (GPN-loop GTPase 2)
- BLOC1S4 (biogenesis of lysosomal organelles complex 1 subunit 4)
- RLIM (ring finger protein, LIM domain interacting)
- PPP1R15A (protein phosphatase 1 regulatory subunit 15A)
- PDCD10 (programmed cell death 10)
- UBE3D (ubiquitin protein ligase E3D)
- PSMA6 (proteasome 20S subunit alpha 6)
- TGFA (transforming growth factor alpha)
- FTSJ3 (FtsJ RNA 2'-O-methyltransferase 3)
- PCLAF (PCNA clamp associated factor)
- RRAGB (Ras related GTP binding B)
- SEPTIN7 (septin 7)
- PLS3 (plastin 3)
- CRK (CRK proto-oncogene, adaptor protein)
- RBBP6 (RB binding protein 6, ubiquitin ligase)
- RABIF (RAB interacting factor)
- BPIFB2 (BPI fold containing family B member 2)
- SRRM1 (serine and arginine repetitive matrix 1)
- ACP1 (acid phosphatase 1)
- PVR (PVR cell adhesion molecule)
- TTC1 (tetratricopeptide repeat domain 1)
- AP3S1 (adaptor related protein complex 3 subunit sigma 1)
- USO1 (USO1 vesicle transport factor)
- TXNL1 (thioredoxin like 1)
- RAB1A (RAB1A, member RAS oncogene family)
- DDX5 (DEAD-box helicase 5)
- SPSB3 (splA/ryanodine receptor domain and SOCS box containing 3)
- GOLGA7 (golgin A7)
- ATP6V0E1 (ATPase H+ transporting V0 subunit e1)
- PCSK9 (proprotein convertase subtilisin/kexin type 9)
- USP14 (ubiquitin specific peptidase 14)
- UBXN4 (UBX domain protein 4)
- TMED2 (transmembrane p24 trafficking protein 2)

Gene list: 18676871-Table2
Study: PMID:18676871
Link: http://genesigdb.org/genesigdb/signaturedetail.jsp?signatureId=18676871-Table2
